Organism: Rattus norvegicus
Source: Rat Genome Database disease ontology annotations
Evidence codes: ISO sequence orthology

Genes annotated directly (29):
- Mthfd2 (methylenetetrahydrofolate dehydrogenase (NADP+ dependent) 2, methenyltetrahydrofolate cyclohydrolase): ISO from CTD PMID:24688052
- Itk (IL2-inducible T-cell kinase): ISO from ClinVar
- Gata3 (GATA binding protein 3): ISO from CTD PMID:21037568
- Klhdc8b (kelch domain containing 8B): ISO from CTD; ISO from ClinVar PMID:28492532 | susceptibility, ISO from OMIM
- Nfkbia (NFKB inhibitor alpha): ISO PMID:10340377; ISO PMID:10556199; ISO from CTD PMID:19223558
- Csf3 (colony stimulating factor 3): ISO from CTD PMID:17562247
- Ptpn1 (protein tyrosine phosphatase, non-receptor type 1): ISO from CTD PMID:24531327
- Il6 (interleukin 6): ISO PMID:19573080 | treatment, ISO PMID:21466366
- Cd68 (Cd68 molecule): severity, ISO PMID:21071500; ISO PMID:23045593
- Gstm1 (glutathione S-transferase mu 1): disease progression, ISO PMID:21916526
- Pramex1 (PRAME like, X-linked 1): severity, ISO PMID:26044287
- Jun (Jun proto-oncogene, AP-1 transcription factor subunit): ISO PMID:12145210
- Met (MET proto-oncogene, receptor tyrosine kinase): ISO from ClinVar PMID:14559814
- Cflar (CASP8 and FADD-like apoptosis regulator): ISO from CTD PMID:17659339
- Pvt1 (Pvt1 oncogene): ISO from CTD PMID:21037568
- Icam1 (intercellular adhesion molecule 1): ISO from CTD PMID:7621881; ISO PMID:7686390
- Mapk1 (mitogen activated protein kinase 1): ISO from CTD PMID:7545087
- Cd40 (CD40 molecule): ISO from CTD PMID:7621881
- Fgfr4 (fibroblast growth factor receptor 4): ISO from ClinVar PMID:25741868
- Sdc1 (syndecan 1): ISO PMID:9746758
- Gstt1 (glutathione S-transferase theta 1): disease progression, ISO PMID:21916526
- Tnfrsf8 (TNF receptor superfamily member 8): ISO from CTD PMID:10908157
- Rel (REL proto-oncogene, NF-kB subunit): ISO from CTD PMID:21037568
- Tnfsf8 (TNF superfamily member 8): ISO from CTD PMID:10908157
- Cd40lg (CD40 ligand): ISO from CTD PMID:7621881
- Ugt1a1 (UDP glucuronosyltransferase family 1 member A1): ISO from CTD PMID:18768784
- Il10 (interleukin 10): treatment, ISO PMID:21466366
- Gstp1 (glutathione S-transferase pi 1): ISO from CTD PMID:11406608
- Junb (JunB proto-oncogene, AP-1 transcription factor subunit): ISO PMID:12145210

Disease: Hodgkin's lymphoma
A lymphoma that is marked by the presence of a type of cell called the Reed-Sternberg cell.
Identifier: DOID:8567
Synonyms: CHL; HL; Hodgkin's disease; Hodgkin's sarcoma; Hodgkin disease; Hodgkin lymphoma
Parent terms: is a lymphoma
